Compounds and their targets, Probes & Drugs
Organism: Homo sapiens

PD181802: APP (biochemical pActivity 8.21)
PD181805: APP (biochemical pActivity 8.21)
PD181804: APP (biochemical pActivity 8.25)
PITTSBURGH COMPOUND B UNLABELLED: APP (biochemical pActivity 8.3); MAPT (biochemical pActivity 5.49); SULT1A1 (cellular pActivity 8.29)
Luciferase-IN-1: APP (biochemical pActivity 8.4)
PD180162: APP (biochemical pActivity 8.4); ESR2 (cellular pActivity 5.81); ESR1 (cellular pActivity 5.63)
PD182598: APP (biochemical pActivity 8.55)
PD182624: APP (biochemical pActivity 8.64)
PD148318: APP (biochemical pActivity 8.66)
PD102321: APP (biochemical pActivity 8.77)
SB-13: APP (biochemical pActivity 8.77)
PD182626: APP (biochemical pActivity 8.89)
Snubh-nm-333 F-18: APP (biochemical pActivity 8.98)
PD182599: APP (biochemical pActivity 9.15)
AZD3293: APP (biochemical pActivity 9.22); BACE1 (biochemical pActivity 8.66)
BSB: APP (biochemical pActivity 9.96)
PD121202: APP (cellular pActivity 5.16); NR4A2 (cellular pActivity 3.94)
PD138773: APP (covalent)
PD235298: APP (covalent)
PD235299: APP (covalent; biochemical pActivity 4.99)
PD235297: APP (covalent; biochemical pActivity 5.4)
Methylinositol: APP (inhibitor)
L-methionine (R)-S-oxide: APP (inhibitor); TMP1 (inhibitor)
Valiltramiprosate: APP (inhibitor, stabiliser; drug target)
PD195393: APR (inhibitor; covalent)
PD027698: AQP1 (cellular pActivity 4.32)
NSC657298: AQP1 (cellular pActivity 4.7)
AqF026: AQP1 (cellular pActivity 5.48)
TC AQP1 1: AQP1 (inhibitor; biochemical pActivity 5.1)
NSC670229: AQP3 (biochemical pActivity 4.57)
TGN 020: AQP4 (biochemical pActivity 5.52)
Z433927330: AQP9 (biochemical pActivity 5.96); AQP3 (biochemical pActivity 6.16; cellular pActivity 6.7)
RG100204: AQP9 (biochemical pActivity 7.05)
Delta1-dihydrotestosterone: AR (agonist)
Drostanolone: AR (agonist)
Ligandrol: AR (agonist, antagonist, modulator; biochemical pActivity 9.0; drug target)
OXANDROLONE: AR (agonist; biochemical pActivity 8.15; drug target)
andarine: AR (agonist; biochemical pActivity 8.4)
MIBOLERONE: AR (agonist; biochemical pActivity 8.96)
NANDROLONE PHENPROPIONATE: AR (agonist; drug target)
